# negative regulation of vitamin D receptor signaling pathway

Organism: Bos taurus
Source: Gene Ontology annotations
Aspect: biological process
Evidence codes: IBA biological aspect of ancestor; IEA electronic annotation; ISS sequence or structural similarity

Any process that stops, prevents, or reduces the frequency, rate or extent of the vitamin D receptor signaling pathway activity.

Genes annotated directly (2):
- KANK2 (KN motif and ankyrin repeat domains 2): involved in, ISS; IBA; IEA
- SNAI2 (snail family transcriptional repressor 2): involved in, IEA

Identifier: GO:0070563
Synonyms: down regulation of vitamin D receptor signaling pathway; down-regulation of vitamin D receptor signaling pathway; downregulation of vitamin D receptor signaling pathway; negative regulation of VDR signaling pathway; negative regulation of VDR signalling pathway; negative regulation vitamin D receptor signalling pathway
Parent terms: is a regulation of vitamin D receptor signaling pathway; is a negative regulation of intracellular signal transduction
Regulates: negatively regulates vitamin D receptor signaling pathway
